actin filament capping
Xenopus tropicalis, Gene Ontology annotations

The binding of a protein or protein complex to the end of an actin filament, thus preventing the addition, exchange or removal of further actin subunits.

Identifier: GO:0051693
Parent terms: is a negative regulation of actin filament depolymerization; is a negative regulation of actin filament polymerization
Child terms with annotated genes: barbed-end actin filament capping (17); pointed-end actin filament capping (7)
Aspect: biological process
Evidence codes: IEA electronic annotation

Genes annotated directly: acts upstream of or within, IEA (4):
- sptb (spectrin beta, erythrocytic)
- sptbn1 (spectrin, beta, non-erythrocytic 1)
- sptbn2 (spectrin, beta, non-erythrocytic 2)
- sptbn4 (spectrin, beta, non-erythrocytic 4)

Further genes annotated to more specific terms (24):
add1, add2, add3, avil, capg, capza1, capza2, capzb, flii, gsn, lmod1, lmod2, lmod3, LOC100496020, scin, svil, tmod1, tmod2, tmod3, tmod4, twf1, twf2, vil1, vill
